Phenotype: normal protein localization to perinuclear endoplasmic reticulum
Species: Schizosaccharomyces pombe
Database: PomBase single-locus phenotype annotations
Description: A cell phenotype observed in the vegetative growth phase of the life cycle in which the localization of a protein to the preinuclear endoplasmic reticulum is normal (i.e. indistinguishable from wild type).
Identifier: FYPO:0008103
Parent terms: is a normal protein localization to endoplasmic reticulum during vegetative growth

Genes whose perturbation gives this phenotype (1):
- nup120 (nucleoporin, WD repeat Nup120): nup120delta (deletion, microscopy) PMID:41259369
